Organism: Mus musculus
Source: Enrichr library MGI Mammalian Phenotype Level 4 2024
Set type: genes associated with a phenotype
Resource: http://www.informatics.jax.org/

Genes (11):
- Anks6 (ankyrin repeat and sterile alpha motif domain containing 6)
- Chtop (chromatin target of PRMT1)
- Dnah5 (dynein, axonemal, heavy chain 5)
- Ift88 (intraflagellar transport 88)
- Megf8 (multiple EGF-like-domains 8)
- Ntf3 (neurotrophin 3)
- Pdgfra (platelet derived growth factor receptor, alpha polypeptide)
- Pdzk1 (PDZ domain containing 1)
- Pitx2 (paired-like homeodomain transcription factor 2)
- Rpgrip1l (Rpgrip1-like)
- Slc20a2 (solute carrier family 20, member 2)

Gene set: Anomalous Pulmonary Venous Connection MP:0010440
